Organism: Rattus norvegicus
Source: Rat Genome Database disease ontology annotations
Evidence codes: ISO sequence orthology

Genes annotated directly (1):
- Zfp862 (zinc finger protein 862): ISO from OMIM

Disease: gingival fibromatosis 6
A gingival fibromatosis that has material basis in heterozygous mutation in the ZNF862 gene on chromosome 7q36.
Identifier: DOID:0070775
Synonyms: GINGF6
Parent terms: is a autosomal dominant disease; is a gingival fibromatosis
